Organism: Dictyostelium discoideum
Source: Gene Ontology annotations
Aspect: molecular function
Evidence codes: IBA biological aspect of ancestor; IEA electronic annotation; ISS sequence or structural similarity

Genes annotated directly (2):
- DDB_G0270580 (UPF0558 protein): enables, IEA; ISS; IBA
- cnrI (SET domain-containing protein): enables, IEA

GO term: protein-L-histidine N-tele-methyltransferase activity
Catalysis of the reaction: L-histidyl-[protein] + S-adenosyl-L-methionine = N(tele)-methyl-L-histidyl-[protein] + S-adenosyl-L-homocysteine.
Identifier: GO:0018064
Synonyms: peptidyl-histidine N-methyltransferase activity
Parent terms: is a N-methyltransferase activity; is a protein methyltransferase activity; is a S-adenosylmethionine-dependent methyltransferase activity
